Transcription factor: CRTC2 (CREB regulated transcription coactivator 2)
Species: Homo sapiens
Database: TransmiR v3, ChIP-seq

Level 1: binding at a predicted promoter (236):
hsa-mir-5186, hsa-mir-6859-2, hsa-mir-10400, hsa-mir-10394, hsa-mir-604, hsa-mir-3199-1, hsa-mir-6077, hsa-mir-4514, hsa-mir-1302-2, hsa-mir-651, hsa-mir-5693, hsa-mir-3180-2, hsa-mir-5787, hsa-mir-12128, hsa-mir-6744, hsa-mir-551a, hsa-mir-3913-1, hsa-mir-10392, hsa-mir-3143, hsa-mir-4520-2, hsa-mir-548f-3, hsa-mir-374a, hsa-mir-219a-1, hsa-mir-4763, hsa-mir-661,
hsa-mir-3919, hsa-let-7a-3, hsa-mir-548ak, hsa-mir-5087, hsa-mir-12129, hsa-mir-4767, hsa-mir-34a, hsa-mir-4638, hsa-mir-12133, hsa-mir-613, hsa-mir-132, hsa-mir-617, hsa-mir-4795, hsa-mir-374b, hsa-mir-3190, hsa-mir-4692, hsa-mir-10398, hsa-mir-4716, hsa-mir-6788, hsa-mir-1184-3, hsa-mir-10523, hsa-mir-6770-2, hsa-mir-8078, hsa-mir-6782, hsa-mir-2682,
hsa-mir-3134, hsa-mir-3622a, hsa-mir-3664, hsa-mir-9903, hsa-mir-6529, hsa-mir-126, hsa-mir-1976, hsa-mir-3678, hsa-mir-4710, hsa-mir-197, hsa-mir-3928, hsa-mir-4800, hsa-mir-6724-2, hsa-mir-3180-3, hsa-mir-10401, hsa-mir-335, hsa-mir-3196, hsa-mir-1843, hsa-mir-4757, hsa-mir-4516, hsa-mir-4536-1, hsa-mir-1285-2, hsa-mir-563, hsa-mir-1206, hsa-mir-4697,
hsa-mir-6833, hsa-mir-1302-3, hsa-mir-10a, hsa-mir-421, hsa-mir-548v, hsa-mir-12135, hsa-mir-7-2, hsa-mir-5584, hsa-mir-3913-2, hsa-mir-3921, hsa-mir-4683, hsa-mir-4464, hsa-mir-1302-10, hsa-mir-568, hsa-mir-3714, hsa-mir-1470, hsa-mir-639, hsa-mir-1199, hsa-mir-1234, hsa-mir-545, hsa-mir-9718, hsa-mir-4754, hsa-mir-6511a-2, hsa-mir-6089-1, hsa-mir-4737,
hsa-mir-6131, hsa-mir-9851, hsa-mir-5707, hsa-mir-212, hsa-mir-3188, hsa-mir-3665, hsa-mir-663a, hsa-mir-3927, hsa-mir-4322, hsa-mir-6076, hsa-mir-4530, hsa-mir-3178, hsa-mir-5703, hsa-mir-1247, hsa-mir-3180-4, hsa-mir-8076, hsa-mir-6720, hsa-mir-9-1, hsa-mir-4442, hsa-mir-10396a, hsa-mir-3195, hsa-mir-6724-1, hsa-mir-6773, hsa-mir-7155, hsa-mir-4671,
hsa-mir-12115, hsa-mir-5188, hsa-mir-4796, hsa-mir-128-2, hsa-mir-615, hsa-mir-4665, hsa-mir-6860, hsa-mir-3650, hsa-mir-10397, hsa-mir-3167, hsa-mir-4674, hsa-mir-6724-3, hsa-mir-9-3, hsa-mir-21, hsa-mir-1538, hsa-mir-9986, hsa-mir-4267, hsa-mir-190a, hsa-mir-1205, hsa-mir-4746, hsa-mir-4298, hsa-mir-375, hsa-mir-5704, hsa-mir-3688-2, hsa-mir-4678,
hsa-mir-4802, hsa-mir-6090, hsa-mir-5002, hsa-mir-4522, hsa-mir-4487, hsa-mir-10399, hsa-mir-7112, hsa-mir-8065, hsa-mir-8089, hsa-mir-6757, hsa-mir-4712, hsa-mir-4486, hsa-mir-3194, hsa-mir-7845, hsa-mir-181b-2, hsa-mir-5692c-2, hsa-mir-12121, hsa-mir-12127, hsa-mir-6505, hsa-mir-3663, hsa-mir-10525, hsa-mir-12132, hsa-mir-3184, hsa-mir-670, hsa-mir-146b,
hsa-mir-4508, hsa-mir-718, hsa-mir-10393, hsa-mir-9899, hsa-mir-12122, hsa-mir-5696, hsa-mir-1207, hsa-mir-1184-2, hsa-mir-1231, hsa-mir-6083, hsa-mir-12119, hsa-mir-320b-1, hsa-mir-11181, hsa-mir-4466, hsa-mir-5004, hsa-mir-6842, hsa-mir-5684, hsa-mir-4304, hsa-mir-3197, hsa-mir-6129, hsa-mir-606, hsa-mir-342, hsa-mir-3648-1, hsa-mir-7847, hsa-mir-4794,
hsa-mir-4536-2, hsa-mir-4783, hsa-mir-11401, hsa-mir-3180-1, hsa-mir-3180-5, hsa-mir-3908, hsa-mir-4425, hsa-mir-3648-2, hsa-mir-4660, hsa-mir-1184-1, hsa-mir-6730, hsa-mir-1179, hsa-mir-618, hsa-mir-12130, hsa-mir-26a-1, hsa-mir-4781, hsa-mir-3185, hsa-mir-1271, hsa-mir-4734, hsa-mir-6854, hsa-mir-3124, hsa-mir-564, hsa-mir-4492, hsa-mir-12114, hsa-mir-3661,
hsa-mir-1225, hsa-let-7b, hsa-mir-6073, hsa-mir-129-2, hsa-mir-1302-9, hsa-mir-4284, hsa-mir-938, hsa-mir-9898, hsa-mir-3649, hsa-mir-181a-2, hsa-mir-10522

Level 2: binding at a promoter supported by high-throughput data (862):
hsa-mir-6859-1, hsa-mir-548s, hsa-mir-6780a, hsa-mir-1301, hsa-mir-191, hsa-mir-1197, hsa-mir-4779, hsa-mir-379, hsa-mir-1255a, hsa-mir-624, hsa-mir-4793, hsa-mir-4751, hsa-mir-6717, hsa-mir-1183, hsa-mir-634, hsa-mir-6739, hsa-mir-1537, hsa-mir-4799, hsa-mir-3136, hsa-mir-1229, hsa-mir-612, hsa-mir-6124, hsa-mir-4664, hsa-mir-5706, hsa-mir-4766,
hsa-mir-3202-1, hsa-mir-6862-1, hsa-mir-6806, hsa-mir-30e, hsa-mir-362, hsa-mir-3146, hsa-mir-6888, hsa-mir-6894, hsa-mir-2355, hsa-mir-3613, hsa-mir-3138, hsa-mir-6856, hsa-mir-5000, hsa-mir-1185-2, hsa-mir-3121, hsa-mir-6799, hsa-mir-6784, hsa-mir-1252, hsa-mir-581, hsa-mir-5090, hsa-mir-449b, hsa-mir-4666a, hsa-mir-3935, hsa-mir-188, hsa-mir-4512,
hsa-mir-4735, hsa-mir-449a, hsa-mir-3193, hsa-mir-5089, hsa-mir-17, hsa-mir-4758, hsa-mir-644a, hsa-mir-23b, hsa-mir-609, hsa-mir-548aa-2, hsa-mir-345, hsa-mir-939, hsa-mir-548t, hsa-mir-595, hsa-mir-4738, hsa-mir-6764, hsa-mir-29b-2, hsa-mir-376a-1, hsa-mir-600, hsa-mir-4687, hsa-mir-640, hsa-mir-30c-2, hsa-mir-550a-2, hsa-mir-1296, hsa-mir-1182,
hsa-mir-4655, hsa-mir-4753, hsa-mir-6882, hsa-mir-4672, hsa-mir-6845, hsa-mir-5581, hsa-mir-3692, hsa-mir-3680-1, hsa-mir-4769, hsa-mir-3163, hsa-mir-3605, hsa-mir-4706, hsa-mir-6728, hsa-mir-4726, hsa-mir-4315-1, hsa-mir-588, hsa-mir-922, hsa-mir-638, hsa-mir-6729, hsa-mir-450a-2, hsa-mir-27b, hsa-mir-3657, hsa-mir-4762, hsa-mir-1193, hsa-mir-6770-3,
hsa-mir-153-2, hsa-mir-1268b, hsa-mir-6792, hsa-mir-769, hsa-mir-1254-1, hsa-mir-1287, hsa-mir-412, hsa-mir-4633, hsa-mir-4308, hsa-mir-620, hsa-mir-6778, hsa-mir-548n, hsa-mir-30b, hsa-mir-548k, hsa-mir-8073, hsa-mir-3174, hsa-mir-548o-2, hsa-mir-6777, hsa-mir-92a-1, hsa-mir-548a-3, hsa-mir-3170, hsa-mir-3651, hsa-mir-4479, hsa-mir-6880, hsa-mir-575,
hsa-mir-32, hsa-mir-3960, hsa-mir-6820, hsa-mir-589, hsa-mir-4695, hsa-mir-758, hsa-mir-625, hsa-mir-7111, hsa-mir-1289-2, hsa-mir-2861, hsa-mir-320b-2, hsa-mir-380, hsa-mir-614, hsa-mir-3653, hsa-mir-107, hsa-mir-3153, hsa-mir-210, hsa-mir-3176, hsa-mir-7-1, hsa-mir-6780b, hsa-mir-182, hsa-mir-491, hsa-mir-1285-1, hsa-mir-4504, hsa-mir-301b,
hsa-mir-1278, hsa-mir-96, hsa-mir-496, hsa-mir-6750, hsa-mir-554, hsa-mir-5192, hsa-mir-6831, hsa-mir-6890, hsa-mir-941-5, hsa-mir-1243, hsa-mir-561, hsa-mir-7851, hsa-mir-6801, hsa-mir-6753, hsa-mir-193b, hsa-mir-23a, hsa-mir-5682, hsa-mir-6735, hsa-mir-7109, hsa-mir-3200, hsa-mir-532, hsa-mir-5587, hsa-mir-4480, hsa-mir-5006, hsa-mir-1302-11,
hsa-mir-6793, hsa-mir-3198-2, hsa-mir-3179-1, hsa-mir-544b, hsa-mir-4474, hsa-mir-3926-1, hsa-mir-99b, hsa-mir-6743, hsa-mir-3656, hsa-mir-365b, hsa-mir-499a, hsa-mir-3160-1, hsa-mir-654, hsa-mir-183, hsa-mir-4685, hsa-mir-6789, hsa-mir-4786, hsa-mir-641, hsa-mir-4673, hsa-mir-6754, hsa-mir-2467, hsa-mir-381, hsa-mir-4782, hsa-mir-4765, hsa-mir-8066,
hsa-mir-6823, hsa-mir-4761, hsa-mir-5582, hsa-mir-6733, hsa-mir-6886, hsa-mir-655, hsa-mir-6727, hsa-mir-6504, hsa-mir-3133, hsa-mir-320e, hsa-mir-411, hsa-mir-6811, hsa-mir-6763, hsa-mir-432, hsa-mir-941-2, hsa-mir-4635, hsa-mir-6814, hsa-mir-6875, hsa-mir-3607, hsa-mir-22, hsa-mir-6822, hsa-mir-6830, hsa-mir-576, hsa-mir-941-4, hsa-mir-4654,
hsa-mir-941-3, hsa-mir-4690, hsa-mir-6509, hsa-mir-4709, hsa-mir-6511a-1, hsa-mir-6781, hsa-mir-5091, hsa-mir-665, hsa-mir-4428, hsa-mir-4727, hsa-mir-3173, hsa-mir-6761, hsa-mir-326, hsa-mir-548ar, hsa-mir-4326, hsa-mir-6766, hsa-mir-7107, hsa-mir-6835, hsa-mir-611, hsa-mir-7114, hsa-mir-3614, hsa-mir-6787, hsa-mir-1273g, hsa-mir-3192, hsa-mir-485,
hsa-let-7i, hsa-mir-1908, hsa-mir-4784, hsa-mir-4515, hsa-mir-1914, hsa-mir-4640, hsa-mir-339, hsa-mir-300, hsa-mir-548au, hsa-mir-101-1, hsa-mir-1255b-2, hsa-mir-3135a, hsa-mir-6889, hsa-mir-3139, hsa-mir-6748, hsa-mir-103a-2, hsa-mir-6749, hsa-mir-4498, hsa-mir-4691, hsa-mir-1304, hsa-mir-151a, hsa-mir-6829, hsa-mir-6826, hsa-mir-127, hsa-mir-218-2,
hsa-mir-4458, hsa-mir-6075, hsa-mir-4441, hsa-mir-5003, hsa-mir-3939, hsa-mir-1910, hsa-mir-4700, hsa-mir-6837, hsa-mir-4523, hsa-mir-16-1, hsa-mir-8085, hsa-mir-6843, hsa-mir-6895, hsa-mir-8072, hsa-mir-455, hsa-mir-7108, hsa-mir-4677, hsa-mir-3198-1, hsa-mir-3677, hsa-mir-3679, hsa-mir-1233-1, hsa-mir-3922, hsa-mir-4534, hsa-mir-1273c, hsa-mir-4999,
hsa-mir-152, hsa-mir-4797, hsa-mir-378d-2, hsa-mir-4785, hsa-mir-505, hsa-mir-559, hsa-mir-487b, hsa-mir-1237, hsa-mir-4440, hsa-mir-4427, hsa-mir-495, hsa-mir-6513, hsa-mir-6876, hsa-mir-652, hsa-mir-548d-1, hsa-mir-6132, hsa-mir-4688, hsa-mir-6747, hsa-mir-635, hsa-mir-4434, hsa-mir-4667, hsa-mir-6885, hsa-mir-1307, hsa-mir-4724, hsa-mir-6844,
hsa-mir-3175, hsa-mir-6779, hsa-mir-6508, hsa-mir-29c, hsa-mir-548c, hsa-mir-2116, hsa-mir-3177, hsa-mir-1293, hsa-mir-3909, hsa-mir-4482, hsa-mir-30a, hsa-mir-5194, hsa-mir-4637, hsa-mir-4775, hsa-mir-586, hsa-mir-6851, hsa-mir-3127, hsa-mir-6859-3, hsa-mir-6758, hsa-mir-6847, hsa-mir-671, hsa-mir-637, hsa-mir-493, hsa-mir-3199-2, hsa-mir-3610,
hsa-mir-887, hsa-mir-6791, hsa-mir-762, hsa-mir-136, hsa-mir-33b, hsa-mir-4323, hsa-mir-539, hsa-mir-3684, hsa-mir-370, hsa-mir-5699, hsa-mir-3609, hsa-mir-4721, hsa-mir-607, hsa-mir-5047, hsa-mir-2276, hsa-mir-4658, hsa-mir-3944, hsa-mir-6745, hsa-mir-4750, hsa-mir-3116-1, hsa-mir-450b, hsa-mir-3975, hsa-mir-6783, hsa-mir-550a-3, hsa-mir-2110,
hsa-mir-129-1, hsa-mir-3161, hsa-mir-198, hsa-mir-19a, hsa-mir-4742, hsa-mir-6868, hsa-mir-130a, hsa-mir-4459, hsa-mir-1322, hsa-mir-1290, hsa-let-7f-2, hsa-mir-454, hsa-mir-150, hsa-mir-4647, hsa-mir-3916, hsa-mir-629, hsa-mir-450a-1, hsa-mir-550a-1, hsa-mir-4741, hsa-mir-140, hsa-mir-6840, hsa-mir-3157, hsa-mir-193a, hsa-mir-6892, hsa-mir-6511b-1,
hsa-mir-941-1, hsa-mir-4680, hsa-mir-4787, hsa-mir-324, hsa-mir-1248, hsa-mir-128-1, hsa-mir-6874, hsa-mir-632, hsa-mir-1204, hsa-mir-6821, hsa-mir-1288, hsa-mir-873, hsa-mir-25, hsa-mir-329-2, hsa-mir-1289-1, hsa-mir-376b, hsa-mir-933, hsa-mir-28, hsa-mir-4473, hsa-mir-15b, hsa-mir-5189, hsa-mir-3941, hsa-mir-3132, hsa-mir-4755, hsa-mir-4804,
hsa-mir-376c, hsa-mir-4470, hsa-mir-6877, hsa-mir-6819, hsa-mir-4803, hsa-mir-6501, hsa-mir-1273d, hsa-mir-6849, hsa-mir-5096, hsa-mir-548j, hsa-mir-6516, hsa-mir-648, hsa-mir-1302-4, hsa-mir-5695, hsa-mir-4254, hsa-mir-1306, hsa-mir-4422, hsa-mir-149, hsa-mir-553, hsa-mir-299, hsa-mir-4659a, hsa-mir-578, hsa-mir-5094, hsa-mir-194-2, hsa-mir-6790,
hsa-mir-583, hsa-mir-34c, hsa-mir-3671, hsa-mir-378g, hsa-mir-4668, hsa-mir-4714, hsa-mir-647, hsa-mir-502, hsa-mir-4728, hsa-mir-6815, hsa-mir-548u, hsa-mir-3917, hsa-mir-365a, hsa-mir-5690, hsa-mir-5588, hsa-mir-6879, hsa-mir-1305, hsa-mir-2277, hsa-mir-548am, hsa-mir-616, hsa-mir-4743, hsa-mir-7704, hsa-mir-7152, hsa-mir-3680-2, hsa-mir-7106,
hsa-mir-6512, hsa-mir-6751, hsa-mir-3655, hsa-mir-1224, hsa-mir-1256, hsa-let-7a-1, hsa-mir-6807, hsa-mir-6818, hsa-mir-4439, hsa-mir-1178, hsa-mir-382, hsa-mir-6797, hsa-mir-6870, hsa-mir-3978, hsa-mir-1228, hsa-mir-410, hsa-mir-3191, hsa-mir-4653, hsa-mir-6808, hsa-mir-134, hsa-mir-106b, hsa-mir-487a, hsa-mir-659, hsa-mir-4715, hsa-mir-7110,
hsa-mir-889, hsa-mir-711, hsa-mir-4648, hsa-mir-1291, hsa-mir-3137, hsa-mir-1185-1, hsa-mir-323b, hsa-mir-1303, hsa-mir-425, hsa-mir-542, hsa-mir-6861, hsa-mir-329-1, hsa-mir-4669, hsa-mir-6838, hsa-mir-3179-4, hsa-mir-1180, hsa-mir-4285, hsa-mir-4720, hsa-mir-4257, hsa-mir-1244-1, hsa-mir-6893, hsa-mir-5572, hsa-mir-8055, hsa-mir-6752, hsa-mir-6817,
hsa-mir-6762, hsa-mir-3150a, hsa-mir-24-2, hsa-mir-3165, hsa-mir-4651, hsa-mir-4725, hsa-mir-147b, hsa-mir-942, hsa-mir-3615, hsa-mir-4469, hsa-mir-877, hsa-mir-7854, hsa-mir-1343, hsa-mir-4747, hsa-mir-8064, hsa-mir-4774, hsa-mir-1238, hsa-mir-4436b-1, hsa-let-7d, hsa-mir-323a, hsa-mir-556, hsa-mir-548at, hsa-mir-5088, hsa-mir-423, hsa-mir-6805,
hsa-mir-6515, hsa-mir-566, hsa-mir-656, hsa-mir-4452, hsa-mir-6755, hsa-mir-6736, hsa-mir-3936, hsa-mir-658, hsa-mir-6881, hsa-mir-4707, hsa-mir-6862-2, hsa-mir-541, hsa-mir-18a, hsa-mir-937, hsa-mir-1266, hsa-mir-3115, hsa-mir-3189, hsa-mir-2909, hsa-mir-6719, hsa-mir-1181, hsa-mir-8082, hsa-mir-548e, hsa-mir-4768, hsa-mir-543, hsa-mir-940,
hsa-mir-6165, hsa-mir-4448, hsa-mir-6084, hsa-mir-19b-1, hsa-mir-1277, hsa-mir-6809, hsa-mir-6741, hsa-mir-6864, hsa-mir-6514, hsa-mir-3158-1, hsa-mir-6759, hsa-mir-585, hsa-mir-6070, hsa-mir-628, hsa-mir-4306, hsa-mir-569, hsa-mir-6767, hsa-mir-548ac, hsa-mir-4499, hsa-mir-20a, hsa-mir-1825, hsa-mir-6798, hsa-mir-8077, hsa-mir-1227, hsa-mir-6772,
hsa-mir-501, hsa-mir-567, hsa-mir-591, hsa-mir-4644, hsa-mir-130b, hsa-mir-6825, hsa-mir-6848, hsa-mir-6824, hsa-mir-424, hsa-mir-6802, hsa-mir-579, hsa-mir-26b, hsa-mir-6732, hsa-mir-558, hsa-mir-3940, hsa-mir-6858, hsa-mir-1281, hsa-mir-3064, hsa-mir-4525, hsa-mir-452, hsa-mir-3181, hsa-mir-3140, hsa-mir-1292, hsa-mir-7706, hsa-mir-6740,
hsa-mir-4295, hsa-mir-30c-1, hsa-mir-433, hsa-mir-664a, hsa-mir-449c, hsa-mir-3155a, hsa-mir-5095, hsa-mir-548ao, hsa-mir-760, hsa-mir-4467, hsa-mir-6738, hsa-mir-6737, hsa-mir-3973, hsa-mir-1915, hsa-mir-6800, hsa-mir-4511, hsa-mir-484, hsa-mir-6785, hsa-mir-5688, hsa-mir-95, hsa-mir-369, hsa-mir-7161, hsa-mir-4764, hsa-mir-8075, hsa-mir-4315-2,
hsa-mir-6827, hsa-mir-6846, hsa-mir-6865, hsa-mir-765, hsa-mir-6786, hsa-mir-4424, hsa-mir-1909, hsa-mir-4489, hsa-mir-4749, hsa-mir-103a-1, hsa-mir-6853, hsa-mir-544a, hsa-mir-4517, hsa-mir-593, hsa-mir-1539, hsa-mir-5585, hsa-mir-3162, hsa-mir-3654, hsa-mir-148b, hsa-mir-590, hsa-mir-1233-2, hsa-mir-1249, hsa-mir-555, hsa-mir-34b, hsa-mir-4449,
hsa-mir-876, hsa-mir-7976, hsa-mir-6803, hsa-mir-3125, hsa-mir-562, hsa-mir-5001, hsa-mir-4519, hsa-mir-660, hsa-mir-6775, hsa-mir-4639, hsa-mir-6836, hsa-mir-744, hsa-mir-33a, hsa-mir-6813, hsa-mir-1226, hsa-mir-6869, hsa-mir-3122, hsa-mir-6506, hsa-mir-601, hsa-mir-7703, hsa-mir-623, hsa-mir-5009, hsa-mir-630, hsa-mir-1276, hsa-mir-192,
hsa-mir-4744, hsa-mir-185, hsa-mir-626, hsa-mir-6768, hsa-mir-1469, hsa-mir-6832, hsa-mir-6731, hsa-mir-4730, hsa-mir-154, hsa-mir-5687, hsa-mir-4731, hsa-mir-500a, hsa-mir-5010, hsa-mir-6850, hsa-mir-3620, hsa-mir-4729, hsa-mir-3618, hsa-mir-101-2, hsa-mir-4453, hsa-mir-6081, hsa-mir-2278, hsa-mir-7705, hsa-mir-4663, hsa-mir-770, hsa-mir-6816,
hsa-mir-30d, hsa-mir-619, hsa-mir-580, hsa-mir-582, hsa-mir-6796, hsa-mir-98, hsa-mir-4296, hsa-mir-6883, hsa-mir-3183, hsa-let-7e, hsa-mir-3611, hsa-mir-1273f, hsa-mir-571, hsa-mir-597, hsa-mir-643, hsa-mir-4657, hsa-let-7g, hsa-mir-4722, hsa-mir-7856, hsa-mir-4733, hsa-mir-92b, hsa-mir-621, hsa-mir-301a, hsa-mir-196a-1, hsa-mir-5697,
hsa-mir-6125, hsa-mir-627, hsa-mir-93, hsa-mir-4312, hsa-mir-15a, hsa-mir-7150, hsa-mir-6511b-2, hsa-mir-4535, hsa-mir-1200, hsa-mir-3130-2, hsa-mir-1262, hsa-mir-3652, hsa-mir-3164, hsa-mir-664b, hsa-mir-3616, hsa-mir-548l, hsa-mir-7641-2, hsa-mir-4642, hsa-mir-6746, hsa-mir-6866, hsa-mir-6857, hsa-mir-138-1, hsa-mir-7113, hsa-mir-8057, hsa-mir-24-1,
hsa-mir-3120, hsa-mir-3942, hsa-mir-431, hsa-mir-4748, hsa-mir-6133, hsa-mir-337, hsa-mir-4438, hsa-let-7f-1, hsa-mir-6871, hsa-mir-5191, hsa-mir-548aq, hsa-mir-6734, hsa-mir-8086, hsa-mir-320a, hsa-mir-4723, hsa-mir-340, hsa-mir-6839, hsa-mir-27a, hsa-mir-16-2, hsa-mir-378a, hsa-mir-6079, hsa-mir-377, hsa-mir-31, hsa-mir-1294, hsa-mir-3691,
hsa-mir-26a-2, hsa-mir-6742, hsa-mir-3658, hsa-mir-6812, hsa-mir-761, hsa-mir-6852, hsa-mir-3912, hsa-mir-4263, hsa-mir-1272, hsa-mir-1236, hsa-mir-3619, hsa-mir-8063, hsa-mir-6810, hsa-mir-5008, hsa-mir-668, hsa-mir-494, hsa-mir-574, hsa-mir-376a-2, hsa-mir-330, hsa-mir-4745, hsa-mir-1284, hsa-mir-4684, hsa-mir-6855, hsa-mir-4698, hsa-mir-125a,
hsa-mir-4646, hsa-mir-6721, hsa-mir-4444-1, hsa-mir-766, hsa-mir-3646, hsa-mir-6776, hsa-mir-4771-2, hsa-mir-7974, hsa-mir-4701, hsa-mir-4503, hsa-mir-409, hsa-mir-7855, hsa-mir-224, hsa-mir-548al, hsa-mir-548p, hsa-mir-636, hsa-mir-943, hsa-mir-23c, hsa-mir-4777, hsa-mir-4258, hsa-mir-500b, hsa-mir-608, hsa-mir-1253, hsa-mir-1286, hsa-mir-4292,
hsa-mir-6804, hsa-mir-6769a, hsa-mir-3128, hsa-mir-4681, hsa-mir-6770-1, hsa-mir-378j, hsa-mir-548aw, hsa-mir-503, hsa-mir-4641, hsa-mir-3662, hsa-mir-4676, hsa-mir-3126
